Gene list: third ventricle development
Species: Homo sapiens
Database: Harmonizome dataset GO Biological Process Annotations 2015
Description: The process whose specific outcome is the progression of the third ventricle over time, from its formation to the mature structure. The third ventricle is the narrow cleft inferior to the corpus callosum, within the diencephalon, between the paired thalami. Its floor is formed by the hypothalamus, its anterior wall by the lamina terminalis, and its roof by ependyma, and it communicates with the fourth ventricle by the cerebral aqueduct, and with the lateral ventricles by the interventricular foramina. (Gene Ontology, GO_0021678)
Link: http://amigo.geneontology.org/amigo/term/GO:0021678
Set type: biological process

Genes (3):
- KDM2B (lysine demethylase 2B)
- DPCD (deleted in primary ciliary dyskinesia homolog (mouse))
- MYH10 (myosin heavy chain 10)
